Organism: Homo sapiens
Source: GenCC gene-disease validity submissions

Genes (1):
- MAP3K3 (mitogen-activated protein kinase kinase kinase 3): strong (autosomal dominant, PanelApp Australia) PMID:10700190 PMID:25728774

Disease: cerebral cavernous malformations 5
Identifier: MONDO:0975952
